# PPP6R2

Organism: Homo sapiens
Source: Enrichr library BioPlex 2017
Set type: proteins that physically interact with the named protein or belong to its complex
Resource: http://bioplex.hms.harvard.edu/

Genes (34):
SLC27A2 POLRMT MYO1D SCCPDH PRKDC PPP6C PLK1 CAMK4 TMEM43 ASPM ACAD11 MYO5B AP1G1 TRMT2A AURKA EXTL3 ANKRD52 RPS6KA3 MYO5A AP1B1 DCLRE1C AP1S2 AP2A1 SLC25A16 ANKRD44
USP10 GORASP1 ANKRD28 MYO5C ZNF574 AP2M1 MUL1 ZNF785 SLC26A6
